Organism: Bos taurus
Source: Gene Ontology annotations
Aspect: cellular component
Evidence codes: IBA biological aspect of ancestor; IEA electronic annotation; ISS sequence or structural similarity

Genes annotated directly (6):
- ARIH1: colocalizes with, ISS
- CRBN (cereblon): part of, ISS; IBA
- CUL4A (cullin 4A): part of, IBA; IEA
- DDB1 (damage specific DNA binding protein 1): part of, ISS
- ERCC8: part of, IBA
- TRPC4AP (transient receptor potential cation channel subfamily C member 4 associated protein): part of, IEA; IBA

Genes annotated directly: part of, IEA (5):
DCAF15 WDTC1 DTL DCAF1 GLMN

GO term: Cul4A-RING E3 ubiquitin ligase complex
A ubiquitin ligase complex in which a cullin from the Cul4A subfamily and a RING domain protein form the catalytic core; substrate specificity is conferred by an adaptor protein.
Identifier: GO:0031464
Synonyms: CDL4 complex; CRL4 complex; cullin-RING ligase 4A; DCX complex
Parent terms: is a Cul4-RING E3 ubiquitin ligase complex
